Organism: Arabidopsis thaliana
Source: Gene Ontology annotations
Aspect: molecular function
Evidence codes: IEA electronic annotation

Genes annotated directly: enables, IEA (6):
- AT5G17630 (Nucleotide/sugar transporter family protein)
- CUE1 (Glucose-6-phosphate/phosphate translocator-like protein)
- GPT1 (glucose 6-phosphate/phosphate translocator 1)
- APE2 (Glucose-6-phosphate/phosphate translocator-like protein)
- PPT2 (phosphoenolpyruvate (pep)/phosphate translocator 2)
- GPT2 (glucose-6-phosphate/phosphate translocator 2)

Further genes annotated to more specific terms (60):
AAC1, AAC2, AAC3, ABCD1, ADNT1, ALS3, APC1, APC2, APC3, AT1G06890, AT1G12600, AT1G14560, AT1G21070, AT1G34020, AT1G76670, AT1G77610, AT2G14695, AT2G28315, AT2G30460, AT2G43240, AT3G21390, AT4G03950, AT4G09810, AT4G26180, AT4G32272,
AT4G35335, AT5G05310, AT5G41760, AT5G42420, AT5G48970, AT5G55950, AT5G57100, AT5G59740, AT5G65000, ATNTT2, AZG2, ER-ANT1, FOLT1, G3Pp3, G3Pp4, G3Pp5, GONST1, GONST2, GONST3, GONST4, GONST5, NDT1, NDT2, NST-K1, NTT1,
PM-ANT, PNC1, PNC2, TAAC, UTR1, UTR2, UTR3, UTR5, UTR6, UTr7

GO term: organophosphate ester transmembrane transporter activity
Enables the transfer of organophosphate esters from one side of a membrane to the other. Organophosphate esters are small organic molecules containing phosphate ester bonds.
Identifier: GO:0015605
Parent terms: is a transmembrane transporter activity
Child terms with annotated genes: nucleotide-sugar transmembrane transporter activity (29); hexose phosphate transmembrane transporter activity (5); nucleotide transmembrane transporter activity (23); coenzyme A transmembrane transporter activity (2); ABC-type fatty-acyl-CoA transporter activity (1); triose-phosphate transmembrane transporter activity (7); phosphoenolpyruvate transmembrane transporter activity (2); thiamine pyrophosphate transmembrane transporter activity (2)
